Disease: immunodeficiency 101
Species: Xenopus tropicalis
Database: Alliance of Genome Resources disease annotations
Description: A primary immunodeficiency disease that is characterized by reactivation of varicella zoster virus (VZV) infection in adulthood after primary childhood infection with VZV and that has material basis in heterozygous mutation in the POLR3F gene on chromosome 20p11.
Identifier: DOID:0061071
Synonyms: IMD101; immunodeficiency 101 varicella zoster virus-specific
Parent terms: is a autosomal dominant disease; is a primary immunodeficiency disease
Evidence codes: IEA electronic annotation

Associated genes (1):
- polr3f (polymerase (RNA) III (DNA directed) polypeptide F, 39 kDa): implicated via orthology, IEA based on POLR3F (Hsa)
